# U7 snRNP

Organism: Rattus norvegicus
Source: Gene Ontology annotations
Aspect: cellular component
Evidence codes: IEA electronic annotation; ISO sequence orthology; ISS sequence or structural similarity

A ribonucleoprotein complex that contains the U7 snRNA and is required for the 3'-end processing of replication-dependent histone pre-mRNAs.

Genes annotated directly (3):
- Lsm11 (LSM11, U7 small nuclear RNA associated): part of, IEA; ISO
- Snrpb (small nuclear ribonucleoprotein polypeptides B and B1): part of, ISS; IEA; ISO
- Snrpf (small nuclear ribonucleoprotein polypeptide F): part of, IEA; ISO

Genes annotated directly: part of, ISO (6):
- Snrpg (small nuclear ribonucleoprotein polypeptide G)
- Snrpe (small nuclear ribonucleoprotein polypeptide E)
- Snrpd3 (small nuclear ribonucleoprotein D3 polypeptide)
- Lsm10 (LSM10, U7 small nuclear RNA associated)
- Snrpgl1 (small nuclear ribonucleoprotein polypeptide G like 1)
- Snrpepl2 (small nuclear ribonucleoprotein polypeptide E like 2)

Identifier: GO:0005683
Synonyms: snRNP U7
Parent terms: is a small nuclear ribonucleoprotein complex
